Organism: Xenopus laevis
Source: Alliance of Genome Resources disease annotations
Evidence codes: IEA electronic annotation

Associated genes (2):
- toe1.L (target of EGR1, exonuclease L homeolog): implicated via orthology, IEA based on TOE1 (Hsa)
- toe1.S (target of EGR1, exonuclease S homeolog): implicated via orthology, IEA based on TOE1 (Hsa)

Disease: pontocerebellar hypoplasia type 7
A pontocerebellar hypoplasia that is characterized by delayed psychomotor development, hypotonia, gonadal abnormalities and respiratory failure, has material basis in autosomal recessive mutation in the TOE1 gene.
Identifier: DOID:0060276
Synonyms: PCH7
Parent terms: is a pontocerebellar hypoplasia
